Organism: Danio rerio
Source: Gene Ontology annotations
Aspect: molecular function
Evidence codes: IBA biological aspect of ancestor; IEA electronic annotation

Genes annotated directly (1):
- tyr: enables, IEA; IBA

GO term: tyrosinase activity
Catalysis of the reaction: L-tyrosine + O2 = L-DOPAquinone + H2O. This reaction can use both monophenols (such as tyrosine) and catechols (o-diphenols) as substrates.
Identifier: GO:0004503
Synonyms: L-tyrosine monooxygenase activity; monophenol monooxygenase activity; monophenol oxygenase
Parent terms: is a oxidoreductase activity, acting on paired donors, with incorporation or reduction of molecular oxygen, another compound as one donor, and incorporation of one atom of oxygen
